# neuroblast DALv2

Organism: Drosophila melanogaster
Source: Alliance of Genome Resources curated wild-type expression

DAL neuroblast ventral to DALv1 (Hartenstein et al., 2015). It is found in the dorsal group of posterior protocerebral neuroblasts during the embryonic stage (Urbach et al., 2003; Kumar et al., 2009). Its primary neurons project to the larval lateral accessory lobe and mushroom body medial lobe (Hartenstein et al., 2015). Some primary neurons persist to the adult stage to target the fan-shaped body and noduli (Kandimalla et al., 2023). Each DALv2 neuroblast produces approximately 135 large-field central complex secondary neurons, the vast majority of which are ellipsoid body R-neurons (Omoto et al., 2018; Kandimalla et al., 2023).

Genes expressed here (1):
- tll (tailless): (embryonic stage 10, in situ reporter) PMID:12835380

Identifier: FBbt:00050136
Synonyms: neuroblast DALv2; neuroblast EB; neuroblast EBa1; neuroblast Ppd5
Parent terms: is a dorsal posterior protocerebral neuroblast; is a type I neuroblast; is a neuroblast DAL
